Organism: Gallus gallus
Source: Gene Ontology annotations
Aspect: cellular component
Evidence codes: IEA electronic annotation

Genes annotated directly (1):
- ULK1 (unc-51 like autophagy activating kinase 1): located in, IEA

Further genes annotated to more specific terms (2):
- ATG14 (autophagy related 14)
- ZFYVE1 (zinc finger FYVE-type containing 1)

GO term: omegasome membrane
Any membrane that is part of an omegasome.
Identifier: GO:1903349
Parent terms: is a bounding membrane of organelle; part of omegasome
Child terms with annotated genes: extrinsic component of omegasome membrane (2)
